response to cholecystokinin
Homo sapiens, Gene Ontology annotations

Any process that results in a change in state or activity of a cell or an organism (in terms of movement, secretion, enzyme production, gene expression, etc.) as a result of a cholecystokinin stimulus.

Identifier: GO:0061847
Parent terms: is a response to peptide hormone
Aspect: biological process
Evidence codes: IEA electronic annotation

Genes annotated directly (2):
- CHUK (component of inhibitor of nuclear factor kappa B kinase complex): involved in, IEA
- CRK (CRK proto-oncogene, adaptor protein): involved in, IEA
